large conductance calcium-activated potassium channel activity (GO:0060072)
Mus musculus, miEAA, GO Annotations indirect mature

microRNAs (2):
- mmu-miR-129-5p
- mmu-miR-541-5p
